Organism: Homo sapiens
Source: Enrichr library Rummagene signatures
Set type: gene sets mined from supplementary tables of open-access papers
Resource: https://rummagene.com/

Labelled down (14):
MNAT1, NCOA2, NFKB2, PINK1, PKIG, SF3B4, SMYD3, TGIF2, TICAM1, TP53INP1, VTN, ZFP36, ZNF205, ZNF362

Gene list: PMC6547541-13059 2019 1713 MOESM2 ESM.xlsx-PageRank DN-Unnamed 98
Study: PMC6547541
